GO term: U5 snRNA 3'-end processing
Species: Candida albicans SC5314
Database: Gene Ontology annotations
Description: Any process involved in forming the mature 3' end of a U5 snRNA molecule.
Identifier: GO:0034476
Synonyms: U5 snRNA 3' end processing
Parent terms: is a snRNA 3'-end processing
Aspect: biological process
Evidence codes: IBA biological aspect of ancestor; ISO sequence orthology

Genes annotated directly (4):
- CAALFM_C106540CA (exosome non-catalytic core subunit): involved in, IBA
- RRP42 (exosome non-catalytic core subunit): involved in, IBA
- CAALFM_C209160WA (exosome non-catalytic core subunit): involved in, IBA
- CDL1 (Cdl1p): acts upstream of or within, ISO PMID:19745116
